Organism: Homo sapiens
Source: miEAA, miRTarBase mature

microRNAs (1):
- hsa-miR-181a-5p

microRNA set: ACAN
